SDR39U1 (Homo sapiens): relations recorded in MSigDB transcription factor motif sets

SDR39U1 has its expression controlled by FOXO4; NRF1; RREB1.